Disease: primary ovarian insufficiency 17
Species: Xenopus laevis
Database: Alliance of Genome Resources disease annotations
Description: A primary ovarian insufficiency that is characterized by early cessation of menses after initial menarche, with small ovaries and uterus and that has material basis in homozygous mutation in the XRCC2 gene on chromosome 7q36.
Identifier: DOID:0080874
Synonyms: POF17; premature ovarian failure 17
Parent terms: is a primary ovarian insufficiency
Evidence codes: IEA electronic annotation

Associated genes (1):
- xrcc2.S (DNA repair protein XRCC2-like S homeolog): implicated via orthology, IEA based on XRCC2 (Hsa)
